Organism: Homo sapiens
Source: miEAA, GO Annotations indirect mature

microRNAs (155):
hsa-miR-30e-5p, hsa-miR-744-5p, hsa-miR-4448, hsa-miR-216b-3p, hsa-miR-452-5p, hsa-miR-377-5p, hsa-miR-483-3p, hsa-miR-1283, hsa-miR-4709-3p, hsa-miR-4738-3p, hsa-miR-548ar-3p, hsa-miR-4252, hsa-miR-6131, hsa-miR-4437, hsa-miR-665, hsa-miR-769-5p, hsa-miR-6880-5p, hsa-miR-181b-5p, hsa-miR-5587-5p, hsa-miR-3155b, hsa-miR-4722-3p, hsa-miR-8064, hsa-miR-885-5p, hsa-miR-455-3p, hsa-miR-30a-5p,
hsa-miR-874-5p, hsa-miR-124-3p, hsa-miR-4677-3p, hsa-miR-181c-5p, hsa-miR-4781-3p, hsa-miR-20a-5p, hsa-miR-548f-3p, hsa-miR-433-5p, hsa-miR-6727-3p, hsa-miR-520d-5p, hsa-miR-200b-3p, hsa-miR-520a-5p, hsa-miR-23b-5p, hsa-miR-525-5p, hsa-miR-122-3p, hsa-miR-8052, hsa-miR-5581-5p, hsa-miR-140-3p, hsa-miR-6086, hsa-miR-6742-3p, hsa-miR-429, hsa-miR-196a-5p, hsa-miR-1-3p, hsa-miR-17-3p, hsa-miR-4740-3p,
hsa-miR-210-3p, hsa-miR-147b-3p, hsa-miR-6851-5p, hsa-miR-7151-3p, hsa-miR-365a-5p, hsa-miR-6747-3p, hsa-miR-6801-5p, hsa-miR-3161, hsa-miR-205-5p, hsa-miR-877-3p, hsa-miR-181a-5p, hsa-miR-3199, hsa-miR-2682-3p, hsa-miR-548c-3p, hsa-miR-616-5p, hsa-miR-939-3p, hsa-miR-4676-3p, hsa-miR-6781-3p, hsa-miR-1343-3p, hsa-miR-548e-3p, hsa-miR-6840-3p, hsa-miR-187-5p, hsa-miR-4286, hsa-miR-5003-5p, hsa-miR-449b-3p,
hsa-miR-3663-5p, hsa-miR-4263, hsa-miR-1226-3p, hsa-miR-4279, hsa-miR-365b-5p, hsa-miR-603, hsa-miR-30d-5p, hsa-miR-549a-3p, hsa-miR-181d-5p, hsa-miR-6807-5p, hsa-miR-215-5p, hsa-miR-532-3p, hsa-miR-6783-3p, hsa-miR-4758-3p, hsa-miR-371b-5p, hsa-miR-576-5p, hsa-miR-30c-5p, hsa-miR-26b-5p, hsa-miR-7847-3p, hsa-miR-6778-3p, hsa-miR-93-3p, hsa-miR-1257, hsa-miR-548az-3p, hsa-miR-1292-3p, hsa-miR-524-5p,
hsa-miR-149-5p, hsa-miR-1976, hsa-miR-6740-5p, hsa-miR-6134, hsa-miR-373-5p, hsa-miR-653-5p, hsa-miR-5582-3p, hsa-miR-4762-5p, hsa-miR-101-3p, hsa-miR-1324, hsa-miR-372-5p, hsa-miR-23a-5p, hsa-miR-192-5p, hsa-miR-103a-3p, hsa-miR-4520-5p, hsa-miR-8485, hsa-miR-376c-3p, hsa-miR-484, hsa-miR-7151-5p, hsa-miR-200c-3p, hsa-miR-6499-3p, hsa-miR-3689d, hsa-miR-7106-3p, hsa-miR-6852-5p, hsa-miR-92a-3p,
hsa-miR-342-3p, hsa-miR-6843-3p, hsa-miR-155-5p, hsa-miR-5088-5p, hsa-miR-222-3p, hsa-miR-548a-3p, hsa-miR-4282, hsa-miR-3155a, hsa-miR-580-3p, hsa-miR-3646, hsa-miR-4438, hsa-miR-6847-3p, hsa-miR-892c-3p, hsa-miR-6848-3p, hsa-miR-4799-5p, hsa-miR-16-5p, hsa-miR-375-3p, hsa-miR-6772-3p, hsa-miR-30b-5p, hsa-miR-122b-5p, hsa-miR-15a-5p, hsa-miR-29a-3p, hsa-miR-561-5p, hsa-miR-4790-3p, hsa-miR-371a-5p,
hsa-miR-3124-3p, hsa-miR-4297, hsa-miR-4537, hsa-miR-24-3p, hsa-miR-6516-5p

microRNA set: glutamate metabolic process (GO:0006536)
